# Spina bifida hypospadias

Organism: Homo sapiens
Source: Enrichr library Rare Diseases AutoRIF ARCHS4 Predictions
Set type: genes associated with a disease
Resource: https://amp.pharm.mssm.edu/geneshot/

Genes (200):
SCAF1, HCFC1, B4GALT2, SMPD4, PRR12, PTK7, HDLBP, RP11-958N24.1, BCAR1, NACC1, PPP5C, IGFBP2, SPINDOC, ATP2A2, FAM234A, COL18A1, CNOT12, HNRNPUL1, INTS1, ARHGEF17, FKBP10, ADAMTS7, HNRNPL, DBN1, SELENON,
SEC61A1, FOXP4, AKT1, DDB1, LSS, SLC4A2, ZNF205, HUWE1, ACTN4, LAMA5, POFUT2, PTPA, PLXNB1, PTMS, SYMPK, ATXN2L, VAV2, MEGF8, MAP4, CHD4, NUMA1, USP5, SNRNP200, LTBP3, WDR6,
TAOK2, PRRC2B, CLUH, PCNX3, ILF3, MMP15, BCAM, ARVCF, CHTF18, LMNB2, DDR1, CTNNA1, BSG, NOMO1, TBC1D9B, EPHB4, P2RX2, ANKRD52, PTPN23, STK25, CD276, TSC2, TEAD3, GALNT2, PIK3R2,
CPSF1, KDM5C, SREBF2, PRKCSH, GBF1, PACSIN3, MAN1B1, RHBDF1, DVL3, PTBP1, EHMT2, SLC12A4, MRC2, CDC42EP1, EXOC7, RTKN, TRAF7, MOGS, CIC, P4HB, HS6ST1, PLCG1, TMEM63B, NECTIN2, ACIN1,
HYOU1, NOMO2, SLC39A7, LAMB1, NDST1, KHSRP, SCRIB, NCOR2, MBTPS1, TNPO2, UBA1, PIEZO1, GTF3C1, RUSF1, ZNF768, TMEM132A, GIPC1, CAD, FBXL19, AGRN, RRBP1, PRPF8, GPR107, SIX5, ATN1,
ERF, SEC16A, CARM1, CHPF, KIF7, ASAP3, CDC42BPB, KIRREL1, PKD1P1, ZC3H7B, ARFGAP1, PLXNA1, RNF40, AP3D1, INPPL1, STRN4, LAMB2, UBFD1, LAMC1, SMARCA4, TMEM184B, LLGL1, PTPRS, INCENP, ZBTB12,
CEP170B, GSE1, GPC1, CDK16, RAI1, ABL1, CD151, LONP1, MYO1C, PTOV1, SERPINH1, LZTS2, SMO, TM9SF4, CDH24, SMG5, TRIM28, CALR, EIF3C, EEF2, ADCY6, EIF4G1, SURF4, DHCR7, VARS1,
NT5DC2, NFATC4, MAST2, SH3GLB2, MAZ, KDELR1, WFS1, NFE2L1, PRRC2A, DAB2IP, MTA1, LRP5, PLOD1, PLXNB2, BTBD2, PTPRF, B4GALNT4, TNRC18, GCN1, GANAB, APP, TSPAN9, DAG1, BAG6, U2AF2
